P-type ion transporter activity
Bos taurus, Gene Ontology annotations

Enables the transfer of a solute or solutes from one side of a membrane to the other according to the reaction: ATP + H2O = ADP + phosphate, to directly drive the transport of ions across a membrane. The reaction is characterized by the transient formation of a high-energy aspartyl-phosphoryl-enzyme intermediate.

Identifier: GO:0015662
Synonyms: ATPase activity, coupled to transmembrane movement of ions, phosphorylative mechanism; P-type ATPase activity
Parent terms: is a P-type transmembrane transporter activity
Child terms with annotated genes: P-type calcium transporter activity (8); P-type cadmium transporter activity (1); P-type proton-exporting transporter activity (2); P-type sodium transporter activity (4); P-type potassium transmembrane transporter activity (6); P-type monovalent copper transporter activity (2); P-type manganese transporter activity (1)
Aspect: molecular function
Evidence codes: IEA electronic annotation

Genes annotated directly: enables, IEA (4):
ATP13A5, ATP13A2, ATP13A4, ATP13A3

Further genes annotated to more specific terms (16):
ATP12A ATP1A1 ATP1A2 ATP1A3 ATP1A4 ATP2A1 ATP2A2 ATP2A3 ATP2B1 ATP2B2 ATP2B4 ATP2C1 ATP2C2 ATP4A ATP7A ATP7B
